Compound: QX-314
Species: Homo sapiens
Database: DSigDB
Evidence: PubChem bioassay activity

Targets (2):
- CHRM5 (cholinergic receptor muscarinic 5)
- CHRM4 (cholinergic receptor muscarinic 4)
